# Amacrine cells, Retina

Organism: Homo sapiens
Source: singleCellBase
Tissue: Retina

Markers, PMID 31075224 (1):
NRXN2

Markers, PMID 31436334 (3):
- CHAT (choline O-acetyltransferase)
- CALB1 (calbindin 1)
- GAD1 (glutamate decarboxylase 1)

Markers, PMID 31653841 (1):
- GAD1 (glutamate decarboxylase 1)

Markers, PMID 32085662 (8):
- C1QL2 (complement C1q like 2)
- CALB1 (calbindin 1)
- CHAT (choline O-acetyltransferase)
- GAD1 (glutamate decarboxylase 1)
- NRXN2 (neurexin 2)
- PAX6 (paired box 6)
- TFAP2A (transcription factor AP-2 alpha)
- TFAP2B (transcription factor AP-2 beta)

Papers: Molecular characterization of foveal versus peripheral human retina by single-cell RNA sequencing | A single-cell transcriptome atlas of the adult Human retina | Single-cell transcriptomic atlas of the human retina identifies cell types associated with age-related macular degeneration | Using Transcriptomic Analysis to Assess Double-Strand Break Repair Activity: Towards Precise in Vivo Genome Editing
